# tergite posterior compartment

Organism: Drosophila melanogaster
Source: FlyBase phenotype annotations (phenotypic class, or the anatomical structure affected)

Posterior compartment of an adult abdominal tergite.

Genes whose perturbation gives this phenotype (2):
- hh (hedgehog): hh<αTub84B.PB> (ectopic) PMID:9367426
- en (engrailed): en<Apa> (ectopic) PMID:11795937

Identifier: FBbt:00111569
Parent terms: is a compartment; part of abdominal tergite
